hematopoietic system disease
Xenopus laevis, Alliance of Genome Resources disease annotations

A disease of anatomical entity that has material basis in hematopoietic cells.

Identifier: DOID:74
Synonyms: Blood Disease; blood diseases; blood disorder; blood dyscrasia; disease of haematopoietic system; disease of hematopoietic system
Parent terms: is a disease of anatomical entity; is a Hemic and Lymphatic Diseases
Child terms with annotated genes: Kabuki syndrome (4); pancytopenia (2); blood coagulation disease (367); anemia (298); Rh isoimmunization (1); blood group incompatibility (1); bone marrow disease (347); blood protein disease (236); polycythemia (25); polyagglutination (2); Hematologic Neoplasms (532); acanthocytosis (3); leukocyte disease (292)
Further genes annotated only to more specific terms: 996
Evidence codes: IEA electronic annotation

Associated genes (17):
- a4galt.L (alpha 1,4-galactosyltransferase (P blood group) L homeolog): implicated via orthology, IEA based on A4GALT (Hsa)
- abo.2.L (ABO, alpha 1-3-N-acetylgalactosaminyltransferase and alpha 1-3-galactosyltransferase gene 2 L homeolog): implicated via orthology, IEA based on ABO (Hsa)
- abo.3.L (ABO, alpha 1-3-N-acetylgalactosaminyltransferase and alpha 1-3-galactosyltransferase gene 3 L homeolog): implicated via orthology, IEA based on ABO (Hsa)
- abo.4.L (ABO, alpha 1-3-N-acetylgalactosaminyltransferase and alpha 1-3-galactosyltransferase gene 4 L homeolog): implicated via orthology, IEA based on ABO (Hsa)
- abop.L: implicated via orthology, IEA based on ABO (Hsa)
- b4galnt2.L (beta-1,4-N-acetyl-galactosaminyl transferase 2 L homeolog): implicated via orthology, IEA based on B4GALNT2 (Hsa)
- b4galnt2.S (beta-1,4-N-acetyl-galactosaminyl transferase 2 S homeolog): implicated via orthology, IEA based on B4GALNT2 (Hsa)
- etv6.L (ETS variant transcription factor 6 L homeolog): implicated via orthology, IEA based on ETV6 (Hsa)
- etv6.S (ETS variant transcription factor 6 S homeolog): implicated via orthology, IEA based on ETV6 (Hsa)
- gstm1.S (glutathione S-transferase mu 1 S homeolog): implicated via orthology, IEA based on GSTM1 (Hsa)
- gstp1.L (glutathione S-transferase pi 1 L homeolog): implicated via orthology, IEA based on GSTP1 (Hsa)
- gstt1.L (glutathione S-transferase theta 1 L homeolog): implicated via orthology, IEA based on GSTT1 (Hsa)
- mthfr.L (methylenetetrahydrofolate reductase (NAD(P)H) L homeolog): implicated via orthology, IEA based on MTHFR (Hsa)
- mthfr.S (methylenetetrahydrofolate reductase (NAD(P)H) S homeolog): implicated via orthology, IEA based on MTHFR (Hsa)
- pklr.L (pyruvate kinase L/R L homeolog): implicated via orthology, IEA based on PKLR (Hsa)
- pklr.S (pyruvate kinase L/R S homeolog): implicated via orthology, IEA based on PKLR (Hsa)
- xk.L (X-linked Kx blood group antigen, Kell and VPS13A binding protein L homeolog): implicated via orthology, IEA based on XK (Hsa)
